# Nitroxyl and CGRP in Migraine Pain Activation

Organism: Homo sapiens
Source: Enrichr library Elsevier Pathway Collection
Set type: genes taking part in a curated pathway
Resource: http://www.transgene.ru/disease-pathways/

Genes (10):
- CALCA (calcitonin related polypeptide alpha)
- CALCRL (calcitonin receptor like receptor)
- CBS (cystathionine beta-synthase)
- CTH (cystathionine gamma-lyase)
- GNAS (GNAS complex locus)
- MYL9 (myosin light chain 9)
- NOS1 (nitric oxide synthase 1)
- NOS3 (nitric oxide synthase 3)
- RAMP1 (receptor activity modifying protein 1)
- TRPA1 (transient receptor potential cation channel subfamily A member 1)
